Organism: Homo sapiens
Source: Orphanet rare diseases and associated genes

Associated genes (1):
- TBX6 (T-box transcription factor 6): disease-causing germline mutation(s), PMID:23335591

Disease: Autosomal dominant spondylocostal dysostosis
A very rare and mild form of spondylocostal dysostosis characterized by vertebral and costal segmentation defects, often with a reduction in the number of ribs.
Identifier: ORPHA:1797
Parent terms: is a Dysostosis with predominant vertebral and costal involvement
